Organism: Mus musculus
Source: MSigDB 2026.2.Mm, GO molecular function

Members (7):
Gja1, Gja5, Gjb2, Gjb6, Gjc1, Gjc2, Gjd3

Set: GOMF_GAP_JUNCTION_CHANNEL_ACTIVITY_INVOLVED_IN_CELL_COMMUNICATION_BY_ELECTRICAL_COUPLING
gap junction channel activity involved in cell communication by electrical coupling
Exact source: GO:1903763
